# prenylated protein catabolic process

Organism: Arabidopsis thaliana
Source: Gene Ontology annotations
Aspect: biological process
Evidence codes: IBA biological aspect of ancestor; IDA direct assay

The chemical reactions and pathways resulting in the breakdown of prenylated proteins.

Genes annotated directly (1):
- FCLY (farnesylcysteine lyase): acts upstream of or within, IDA PMID:17425716 | involved in, IBA

Identifier: GO:0030327
Synonyms: prenylated protein breakdown; prenylated protein catabolism; prenylated protein degradation
Parent terms: is a modification-dependent protein catabolic process
